# B cell negative selection (GO:0002352)

Organism: Mus musculus
Source: miEAA, GO Annotations indirect mature

microRNAs (5):
mmu-miR-27a-3p, mmu-miR-23a-3p, mmu-miR-29b-3p, mmu-miR-467a-5p, mmu-miR-125b-5p
